GO term: pheromone binding
Species: Rattus norvegicus
Database: Gene Ontology annotations
Description: Binding to a pheromone, a substance, or characteristic mixture of substances, that is secreted and released by an organism and detected by a second organism of the same or a closely related species, in which it causes a specific reaction, such as a definite behavioral reaction or a developmental process.
Identifier: GO:0005550
Parent terms: is a odorant binding
Aspect: molecular function
Evidence codes: IBA biological aspect of ancestor; ISS sequence or structural similarity

Genes annotated directly (1):
- Mup4l1 (major urinary protein 4 like 1): enables, ISS

Genes annotated directly: enables, IBA (50):
- Vom1r1 (vomeronasal 1 receptor 1)
- Vom1r10 (vomeronasal 1 receptor 10)
- Vom1r100 (vomeronasal 1 receptor 100)
- Vom1r101 (vomeronasal 1 receptor 101)
- Vom1r102 (vomeronasal 1 receptor 102)
- Vom1r103 (vomeronasal 1 receptor 103)
- Vom1r106 (vomeronasal 1 receptor 106)
- Vom1r107 (vomeronasal 1 receptor 107)
- Vom1r108 (vomeronasal 1 receptor 108)
- Vom1r11 (vomeronasal 1 receptor 11)
- Vom1r112 (vomeronasal 1 receptor 112)
- Vom1r113 (vomeronasal 1 receptor 113)
- Vom1r114 (vomeronasal 1 receptor 1134)
- Vom1r15 (vomeronasal 1 receptor 15)
- Vom1r17 (vomeronasal 1 receptor 17)
- Vom1r2-ps1 (vomeronasal 1 receptor 2, pseudogene 1)
- Vom1r21 (vomeronasal 1 receptor 21)
- Vom1r22 (vomeronasal 1 receptor 22)
- Vom1r29 (vomeronasal 1 receptor 29)
- Vom1r31 (vomeronasal 1 receptor 31)
- Vom1r37 (vomeronasal 1 receptor 37)
- Vom1r38 (vomeronasal 1 receptor 38)
- Vom1r47 (vomeronasal 1 receptor 47)
- Vom1r55 (vomeronasal 1 receptor 55)
- Vom1r57 (vomeronasal 1 receptor 57)
- Vom1r58 (vomeronasal 1 receptor 58)
- Vom1r6 (vomeronasal 1 receptor 6)
- Vom1r60 (vomeronasal 1 receptor 60)
- Vom1r61 (vomeronasal 1 receptor 61)
- Vom1r62 (vomeronasal 1 receptor 62)
- Vom1r66 (vomeronasal 1 receptor 66)
- Vom1r7 (vomeronasal 1 receptor 7)
- Vom1r71 (vomeronasal 1 receptor 71)
- Vom1r72 (vomeronasal 1 receptor 72)
- Vom1r73 (vomeronasal 1 receptor 73)
- Vom1r74 (vomeronasal 1 receptor 74)
- Vom1r75 (vomeronasal 1 receptor 75)
- Vom1r76 (vomeronasal 1 receptor 76)
- Vom1r84 (vomeronasal 1 receptor 84)
- Vom1r87 (vomeronasal 1 receptor 87)
- Vom1r88 (vomeronasal 1 receptor 88)
- Vom1r89 (vomeronasal 1 receptor 89)
- Vom1r90 (vomeronasal 1 receptor 90)
- Vom1r92 (vomeronasal 1 receptor 92)
- Vom1r93 (vomeronasal 1 receptor 93)
- Vom1r94 (vomeronasal 1 receptor 94)
- Vom1r95 (vomeronasal 1 receptor 95)
- Vom1r96 (vomeronasal 1 receptor 96)
- Vom1r97 (vomeronasal 1 receptor 97)
- Vom1r98 (vomeronasal 1 receptor 98)
